Organism: Gallus gallus
Source: Gene Ontology annotations
Aspect: biological process
Evidence codes: IBA biological aspect of ancestor; IEA electronic annotation

Genes annotated directly (3):
- ENPP1 (ectonucleotide pyrophosphatase/phosphodiesterase 1): involved in, IBA; IEA
- ADIPOQ (adiponectin, C1Q and collagen domain containing): involved in, IBA; IEA
- WWTR1 (WW domain containing transcription regulator 1): involved in, IBA; IEA

Genes annotated directly: involved in, IEA (14):
- FERMT2 (fermitin family member 2)
- BMP2 (bone morphogenetic protein 2)
- ZFPM2 (zinc finger protein, FOG family member 2)
- YAP1 (Yes associated protein 1)
- LRP3 (LDL receptor related protein 3)
- SIRT1 (sirtuin 1)
- FOXO1 (forkhead box O1)
- WISP1 (WNT1 inducible signaling pathway protein 1)
- GPER1 (G protein-coupled estrogen receptor 1)
- E2F1 (E2F transcription factor 1)
- TRIO (trio Rho guanine nucleotide exchange factor)
- SIRT2 (sirtuin 2)
- ZFP36L2 (ZFP36 like 2 zinc finger CCCH-type)
- ZADH2 (zinc binding alcohol dehydrogenase domain containing 2)

GO term: negative regulation of fat cell differentiation
Any process that stops, prevents, or reduces the frequency, rate or extent of adipocyte differentiation.
Identifier: GO:0045599
Synonyms: down regulation of fat cell differentiation; down-regulation of fat cell differentiation; downregulation of fat cell differentiation; negative regulation of adipocyte cell differentiation; negative regulation of adipocyte differentiation
Parent terms: is a negative regulation of cell differentiation; is a regulation of fat cell differentiation
Regulates: negatively regulates fat cell differentiation
